# PD119209

Organism: Homo sapiens
Source: Probes & Drugs

Targets (5):
- PTGER4 (prostaglandin E receptor 4): cellular pActivity 5.72
- PTGDR (prostaglandin D2 receptor): cellular pActivity 7.83
- PTGER3 (prostaglandin E receptor 3): cellular pActivity 5.66
- PTGER2 (prostaglandin E receptor 2): cellular pActivity 5.89
- PTGER1 (prostaglandin E receptor 1): cellular pActivity 6.4
